dihydroergocristine
Rattus norvegicus, DrugCentral

Targets (5):
- Adra1a (adrenoceptor alpha 1A): pIC50 8.79; gpcr
- Adra1b (adrenoceptor alpha 1B): pKi 8.896; gpcr
- Htr1a (5-hydroxytryptamine receptor 1A): pIC50 9.14; gpcr
- Htr1b (5-hydroxytryptamine receptor 1B): pKi 7.959; gpcr
- Htr6 (5-hydroxytryptamine receptor 6): antagonist; pKi 7.2; gpcr
